Gene list: TRAIL signaling pathway
Species: Homo sapiens
Database: Harmonizome dataset PID Pathways
Link: http://public.ndexbio.org/#/network/3a79fddf-6196-11e5-8ac5-06603eb7f303
Set type: pathway
Association: protein-pathway associations from curated pathways
Measurement: association by literature curation

Genes (28):
- CASP10 (caspase 10)
- CASP8 (caspase 8)
- CFLAR (CASP8 and FADD like apoptosis regulator)
- CHUK (component of inhibitor of nuclear factor kappa B kinase complex)
- DAP3 (death associated protein 3)
- FADD (Fas associated via death domain)
- IKBKB (inhibitor of nuclear factor kappa B kinase subunit beta)
- IKBKG (inhibitor of nuclear factor kappa B kinase regulatory subunit gamma)
- MAP2K4 (mitogen-activated protein kinase kinase 4)
- MAP3K1 (mitogen-activated protein kinase kinase kinase 1)
- MAPK1 (mitogen-activated protein kinase 1)
- MAPK3 (mitogen-activated protein kinase 3)
- MAPK8 (mitogen-activated protein kinase 8)
- PIK3CA (phosphatidylinositol-4,5-bisphosphate 3-kinase catalytic subunit alpha)
- PIK3CB (phosphatidylinositol-4,5-bisphosphate 3-kinase catalytic subunit beta)
- PIK3CD (phosphatidylinositol-4,5-bisphosphate 3-kinase catalytic subunit delta)
- PIK3R1 (phosphoinositide-3-kinase regulatory subunit 1)
- PIK3R2 (phosphoinositide-3-kinase regulatory subunit 2)
- PIK3R3 (phosphoinositide-3-kinase regulatory subunit 3)
- RIPK1 (receptor interacting serine/threonine kinase 1)
- SMPD1 (sphingomyelin phosphodiesterase 1)
- TNFRSF10A (TNF receptor superfamily member 10a)
- TNFRSF10B (TNF receptor superfamily member 10b)
- TNFRSF10C (TNF receptor superfamily member 10c)
- TNFRSF10D (TNF receptor superfamily member 10d)
- TNFSF10 (TNF superfamily member 10)
- TRADD (TNFRSF1A associated via death domain)
- TRAF2 (TNF receptor associated factor 2)
